# Embolism and thrombosis of abdominal aorta

Organism: Homo sapiens
Source: Enrichr library PheWeb 2019
Set type: genes mapped to variants associated with a trait
Resource: http://pheweb.sph.umich.edu/

Genes (17):
ARAP2 BMS1 BST2 CNTN4 COG5 DUS4L GPR32 KCNJ2 LRMDA MAT2B MYL12B PDZD2 PUM3 SLC26A4 SSPN ZHX3 ZNF33B
